Kruppel like factor 4 (KLF4)
Therapeutic Target Database, clinical trial target

Gene: KLF4
Synonyms: Krueppellike factor 4; Krueppel-like factor 4; Gutenriched krueppellike factor; Gut-enriched krueppel-like factor; GKLF; Epithelial zinc finger protein EZF; EZF
Function: Binds the 5'-CACCC-3' core sequence. Binds to the promoter region of its own gene and can activate its own transcription. Regulates the expression of key transcription factors during embryonic development. Plays an important role in maintaining embryonic stem cells, and in preventing their differentiation. Required for establishing the barrier function of the skin and for postnatal maturation and maintenance of the ocular surface. Involved in the differentiation of epithelial cells and may also function in skeletal and kidney development. Contributes to the down-regulation of p53/TP53 transcription. Transcription factor; can act both as activator and as repressor.

Drugs by highest clinical status
Phase 1: APTO-253 (inhibitor)
